Disease: Mitral Valve Prolapse Syndrome
Species: Homo sapiens
Database: DisGeNET, all sources
UMLS: C0026267
Class: Disease or Syndrome

Score 0.3 or more (4):
LTBP3, LMCD1, DCHS1, SLC6A2

Score 0.1 to 0.3 (75):
- FBN1 (fibrillin 1)
- COL3A1 (collagen type III alpha 1 chain)
- MMP2 (matrix metallopeptidase 2)
- FLNA (filamin A)
- TGFBR1 (transforming growth factor beta receptor 1)
- B3GAT3 (beta-1,3-glucuronyltransferase 3)
- GLIS1 (GLIS family zinc finger 1)
- AEBP1 (AE binding protein 1)
- ANK1 (ankyrin 1)
- ABCC6 (ATP binding cassette subfamily C member 6)
- ATP6V1E1 (ATPase H+ transporting V1 subunit E1)
- BRAF (B-Raf proto-oncogene, serine/threonine kinase)
- CBS (cystathionine beta-synthase)
- CLIC2 (CLIC family member 2)
- COL1A1 (collagen type I alpha 1 chain)
- COL1A2 (collagen type I alpha 2 chain)
- COL2A1 (collagen type II alpha 1 chain)
- COL5A1 (collagen type V alpha 1 chain)
- COL5A2 (collagen type V alpha 2 chain)
- COX7B (cytochrome c oxidase subunit 7B)
- ELN (elastin)
- FBN2 (fibrillin 2)
- FMR1 (fragile X messenger ribonucleoprotein 1)
- GTF2I (general transcription factor IIi)
- HCCS (holocytochrome c synthase)
- HRAS (HRas proto-oncogene, GTPase)
- KRAS (KRas proto-oncogene, GTPase)
- LIMK1 (LIM domain kinase 1)
- LMNA (lamin A/C)
- SMAD3 (SMAD family member 3)
- MMP14 (matrix metallopeptidase 14)
- MYH7 (myosin heavy chain 7)
- ENPP1 (ectonucleotide pyrophosphatase/phosphodiesterase 1)
- PLD1 (phospholipase D1)
- PLOD1 (procollagen-lysine,2-oxoglutarate 5-dioxygenase 1)
- POLG (DNA polymerase gamma, catalytic subunit)
- PTPN11 (protein tyrosine phosphatase non-receptor type 11)
- RAF1 (Raf-1 proto-oncogene, serine/threonine kinase)
- RFC2 (replication factor C subunit 2)
- RPL5 (ribosomal protein L5)
- RPS6KA3 (ribosomal protein S6 kinase A3)
- RYR1 (ryanodine receptor 1)
- SKI (SKI proto-oncogene)
- MAP3K7 (mitogen-activated protein kinase kinase kinase 7)
- TGFB2 (transforming growth factor beta 2)
- TNXB (tenascin XB)
- TPM2 (tropomyosin 2)
- TPM3 (tropomyosin 3)
- TRPS1 (transcriptional repressor GATA binding 1)
- TTN (titin)
- VWF (von Willebrand factor)
- CLIP2 (CAP-Gly domain containing linker protein 2)
- PCGF2 (polycomb group ring finger 2)
- BAZ1B (bromodomain adjacent to zinc finger domain 1B)
- FIBP (FGF1 intracellular binding protein)
- CHST3 (carbohydrate sulfotransferase 3)
- GTF2IRD1 (GTF2I repeat domain containing 1)
- MED12 (mediator complex subunit 12)
- PRDM5 (PR/SET domain 5)
- TAB2 (TGF-beta activated kinase 1 (MAP3K7) binding protein 2)
- SMG6 (SMG6 nonsense mediated mRNA decay factor)
- SACS (sacsin molecular chaperone)
- TBL2 (transducin beta like 2)
- DSE (dermatan sulfate epimerase)
- NDUFB11 (NADH:ubiquinone oxidoreductase subunit B11)
- BCOR (BCL6 corepressor)
- PACS1 (phosphofurin acidic cluster sorting protein 1)
- SELENON (selenoprotein N)
- XYLT1 (xylosyltransferase 1)
- XYLT2 (xylosyltransferase 2)
- ZNF469 (zinc finger protein 469)
- MYPN (myopalladin)
- VPS13B (vacuolar protein sorting 13 homolog B)
- SH3PXD2B (SH3 and PX domains 2B)
- LMCD1-AS1 (LMCD1 antisense RNA 1)

Score below 0.1, mostly text-mined (32):
AGTR1, AGT, REN, BMP4, ACE, MVP, ABO, ADORA2A, BDNF, DLG3, F2, FLNC, HSPD1, IFNG, IL6, MMP3, TNFRSF11B, PLAU, PLG, PRKAA1, PRKAA2, PRKAB1, SCD, SHH, TGFB1,
TGFBR2, TSHR, SIRT1, HSPA14, ACE2, MIR150, MIR331
